Meniere disease
Homo sapiens, GenCC gene-disease validity submissions

Identifier: MONDO:0007972

Genes (2):
- DTNA (dystrobrevin alpha): limited (autosomal dominant, Ambry Genetics)
- TIMCC (TIM double twin CX3C motif chaperone): limited (unknown, Labcorp Genetics (formerly Invitae)) PMID:25305078 PMID:32038468
